Gene list: corneal dystrophy
Species: Homo sapiens
Database: Harmonizome dataset HPO Gene-Disease Associations
Link: http://compbio.charite.de/hpoweb/showterm?id=HP:0001131
Set type: phenotype
Association: gene-phenotype associations by mapping disease genes to disease phenotypes
Measurement: association by data aggregation

Genes (46):
ADAMTSL4, AGK, CHRDL1, CHST6, COL8A2, CRYAA, CRYBA4, CRYBB1, CRYBB2, CRYGC, CRYGD, CYP1B1, CYP4V2, DCN, FBN1, FOXC1, GJA8, GLA, GNAQ, GNPTAB, GSN, HDAC9, KRT12, KRT16, KRT17,
KRT3, KRT6A, KRT6B, MAF, MBTPS2, OPN1LW, OPN1MW, OSMR, PAX6, PIKFYVE, PITX2, PLOD1, PRDM5, SAT1, SLC25A4, SLC4A11, TACSTD2, TGFB2, TGFBI, ZEB1, ZNF469
